Decreased Achilles reflex
Homo sapiens, DisGeNET, all sources

UMLS: C1837323
Class: Finding

Score 0.1 to 0.3 (7):
- CRYAB (crystallin alpha B)
- MYH7 (myosin heavy chain 7)
- DYSF (dysferlin)
- LDB3 (LIM domain binding 3)
- FBXO38 (F-box protein 38)
- ADSS1 (adenylosuccinate synthase 1)
- IBA57 (iron-sulfur cluster assembly factor IBA57)
